# voltage-gated anion channel activity

Organism: Homo sapiens
Source: Harmonizome dataset GO Molecular Function Annotations
Set type: molecular function
Association: gene-molecular function associations from curated gene annotations
Measurement: association by literature curation

Catalysis of the transmembrane transfer of an anion by a voltage-gated channel. An anion is a negatively charged ion. A voltage-gated channel is a channel whose open state is dependent on the voltage across the membrane in which it is embedded. (Gene Ontology, GO_0008308)

Genes (14):
ANO6 CLCN1 CLCN2 CLCN3 CLCN4 CLCN5 CLCN6 CLCN7 CLCNKA CLCNKB SLC17A3 VDAC1 VDAC2 VDAC3

Link: http://amigo.geneontology.org/amigo/term/GO:0008308
